GO term: CCR4-NOT core complex
Species: Candida albicans SC5314
Database: Gene Ontology annotations
Description: The core of the CCR4-NOT complex. In Saccharomyces the CCR4-NOT core complex comprises Ccr4p, Caf1p, Caf40p, Caf130p, Not1p, Not2p, Not3p, Not4p, and Not5p.
Identifier: GO:0030015
Parent terms: is a intracellular protein-containing complex; part of CCR4-NOT complex
Aspect: cellular component
Evidence codes: IBA biological aspect of ancestor; ISM sequence model; ISS sequence or structural similarity

Genes annotated directly (3):
- CCR4 (CCR4-NOT core exoribonuclease subunit): part of, ISM PMID:21299651
- POP2 (CCR4-NOT core DEDD family RNase subunit): part of, ISM PMID:21299651; IBA
- NOT4 (CCR4-NOT core ubiquitin-protein ligase subunit): part of, ISS PMID:14702416

Genes annotated directly: part of, IBA (5):
- CAALFM_C100330CA (CCR4-NOT core subunit)
- CAALFM_C703840WA (CCR4-NOT core subunit)
- CDC39 (CCR4-NOT core subunit)
- NOT3 (CCR4-NOT core subunit)
- NOT5 (CCR4-NOT core subunit)
